Transcription factor: ZNF490 (zinc finger protein 490)
Species: Homo sapiens
Database: ChEA3 tissue library, breast
Content: genes co-expressed with the factor in samples of this tissue

Co-expressed genes (300):
FRMPD1, RP11-286N22.8, KCNG4, IZUMO1, TMEM236, ATP1A4, C17orf75, AICDA, IDO2, DRAXIN, ZNF665, ZNF674, ZNF556, LILRA2, FBXW10, LRMDA, CA5A, MORN3, PCDHA9, CATSPERG, CTD-3088G3.8, ZNF383, AL354828.2, LRTOMT, SLC26A8,
ZNF554, TCF23, CCNB3P1, CLEC4M, HYKK, BCL2L14, LLNLF-187D8.1, C16orf95, XKR4, OR51E2, SLC36A2, ZNF585A, MOGAT3, TMEM266, MACROD2, FBXO48, ZNF430, VSIG1, ZNF283, NMNAT1, BNIP3P28, MS4A10, CCDC163, ZNF716, C2orf92,
GEMIN6, MAGEB10, SAG, SPINK1, NANOG, OR7D2, TMEM192, DAPK2, C2orf81, ATCAY, RP11-382D8.5, LRRTM4, RP11-58E21.1, DLEU1, CDHR4, OLA1P3, LRRC57, ZNF793, HINFP, FAM153B, RP11-124D2.7, UBXN2A, ZNF850, RP11-111M22.2, GPR137C,
PSPN, CASP16P, ZFR2, ZNF506, RP11-12A20.7, RP11-169L17.3, HOXB13, ZNF835, RNF125, SULT1C4, SLC35E3, C5AR2, MTO1, CTC-281F24.3, HRH4, PLA2G4D, EFCAB11, FAM182B, RP11-452D2.2, ZNF829, PRND, ZIM3, CFAP221, CHST6, AP4S1,
ATP1B4, PPP5D1P, ZNF321P, SMIM31, TMEM116, RP11-307A17.2, RP11-308D16.2, MYT1L, MTCO1P25, SCAI, AC156455.2, ZNF225, MPLKIP, ZNF713, KCNA7, KCTD19, TSPAN10, NPFFR1, ASB18, ZNF285, CA14, RP11-12A20.6, CCDC38, RAD51D, KIF6,
CES3, RPS6KA5, DPY19L2P2, DHODH, ABHD18, CCDC32, ZNF99, RP11-339B9.1, GALR1, UQCRHL, ZNF891, RP11-266I3.1, NOS1, RILPL2, HAP1, CNR2, ZNF774, LRRC36, ACOT11, RP11-390M11.1, SVOP, MRLN, ZNF345, ZNF347, ZNF765,
TRMT9B, RP11-74M13.4, RP11-455G16.1, APOBEC3D, L3MBTL1, AC025335.1, BCL2L15, HYAL4, AC092646.1, ACBD7, PLA2G4C, RP11-15J10.8, RP11-10O17.1, FRMD1, AP006285.1, AP006285.2, ZNF483, KCNJ14, RP1-296G17.3, OPRD1, CRPPA, KLHDC8A, ZBTB25, SPACA9, REG3A,
PCDHGB6, CTD-2521M24.4, PRLHR, METTL2B, GTF2IP7, CRX, SCN3B, ZNF726, AGBL4, LRRC2, XPNPEP3, DUSP28, MCF2L2, MTFMT, RP11-586D19.1, DNAL1, ABHD1, DUX4, KIR3DX1, OTUD6A, CTB-134H23.3, SLCO1A2, SLC8A3, TCEANC2, RP11-15G8.1,
SNX29P2, WDR31, NLRP12, OTOP1, LCTL, PCDHB1, RP11-216M21.1, ABRAXAS1, THAP6, SLC22A2, CCDC27, UNC13C, ZNF583, SLC16A10, DNAH7, PLA2G2C, RASGRP3, ZNF677, EXD1, FAM221B, GPR82, SIGLEC8, FRRS1L, RP11-809N15.3, KIAA2012,
CCR4, CCL16, TYW5, CYP17A1, SLC47A1, SWSAP1, RASEF, AC110926.4, DNAH9, GRIN3A, DUX4L19, RP11-444E17.6, HELB, CA5B, ZNF90P3, CYB5R5, SLC19A4P, SLC24A4, DUX4L16, RPL23AP87, SEC14L6, YPEL1, KSR2, IGHVII-20-3, ZBTB8B,
EBPL, CELA2A, CUBN, MTND2P12, LRRC74B, TSLIG3C, SIRT5, NKAP, ZKSCAN3, ADAM3A, RP11-365F18.3, DACT3, CLNK, KLRD1, ASPA, SYNE3, GRID2, SLC27A5, RNFT2, CT476828.21, CT476828.5, FLACC1, LAMB4, PMCHL1, ALG11,
RPS6P20, MTND4P30, PKNOX1, MRPS17P1, PNLIPRP1, STAR, MEI1, ART4, ADGRG2, ZBTB8A, SLC7A14, KIRREL3, HOPX, GTF2IRD2P1, SENP8, RP11-570L14.1, MEIOC, STX1B, GABPB2, AL354828.1, SULT1C2, RSPH10B2, IGKV1OR2-1, SBF2, RP11-2I17.1
